GO term: uracil DNA N-glycosylase activity
Species: Aspergillus nidulans FGSC A4
Database: Gene Ontology annotations
Description: Catalysis of the cleavage of the N-C1' glycosidic bond between the damaged DNA base and the deoxyribose sugar, releasing a free base and leaving an apyrimidinic (AP) site. Enzymes with this activity recognize and remove uracil bases in DNA that result from the deamination of cytosine or the misincorporation of dUTP opposite an adenine.
Identifier: GO:0004844
Synonyms: uracil-DNA glycosylase activity
Parent terms: is a deaminated base DNA N-glycosylase activity
Aspect: molecular function
Evidence codes: IBA biological aspect of ancestor; IEA electronic annotation

Genes annotated directly (2):
- ANIA_05479 (mismatch-specific DNA-glycosylase): enables, IBA
- ANIA_07435 (uracil-DNA glycosylase): enables, IBA; IEA
